# positive regulation of macrophage colony-stimulating factor signaling pathway

Organism: Homo sapiens
Source: Gene Ontology annotations
Aspect: biological process
Evidence codes: IDA direct assay

Any process that activates or increases the frequency, rate or extent of macrophage colony-stimulating factor signaling pathway.

Genes annotated directly (1):
- CSF1 (colony stimulating factor 1): involved in, IDA PMID:19100238

Identifier: GO:1902228
Synonyms: positive regulation of M-CSF signaling pathway; positive regulation of macrophage colony-stimulating factor signalling pathway; up regulation of M-CSF signaling pathway; up regulation of macrophage colony-stimulating factor signaling pathway; up regulation of macrophage colony-stimulating factor signalling pathway; up-regulation of M-CSF signaling pathway
Parent terms: is a positive regulation of cytokine-mediated signaling pathway; is a regulation of macrophage colony-stimulating factor signaling pathway
Regulates: positively regulates macrophage colony-stimulating factor signaling pathway
